GO term: resolution of mitotic recombination intermediates
Species: Homo sapiens
Database: Gene Ontology annotations
Description: The cleavage and rejoining of intermediates, mitotic recombination to produce two intact molecules in which genetic material has been exchanged.
Identifier: GO:0071140
Parent terms: is a resolution of DNA recombination intermediates; part of mitotic recombination
Aspect: biological process
Evidence codes: IBA biological aspect of ancestor; IMP mutant phenotype

Genes annotated directly (4):
- EME1 (essential meiotic structure-specific endonuclease 1): involved in, IMP PMID:24813886
- GEN1 (GEN1 structure-specific endonuclease): involved in, IMP PMID:23108668
- MUS81 (MUS81 structure-specific endonuclease subunit): involved in, IMP PMID:24813886
- XRCC3 (X-ray repair cross complementing 3): involved in, IMP PMID:23108668; IBA

Shown not to apply (1):
- EME2 (essential meiotic structure-specific endonuclease subunit 2): involved in, IMP PMID:24813886
